# mitotic recombination

Organism: Danio rerio
Source: Gene Ontology annotations
Aspect: biological process
Evidence codes: IBA biological aspect of ancestor

The exchange, reciprocal or nonreciprocal, of genetic material between one DNA molecule and a homologous DNA region that occurs during mitotic cell cycles.

Genes annotated directly (1):
- msh3 (mutS homolog 3 (E. coli)): involved in, IBA

Further genes annotated to more specific terms (2):
- rad50 (RAD50 homolog, double strand break repair protein)
- tep1 (telomerase-associated protein 1)

Identifier: GO:0006312
Parent terms: is a DNA recombination
Child terms with annotated genes: telomere maintenance via recombination (2)
